Organism: Mus musculus
Source: RegNetwork

Targets (11):
- Brd1 (bromodomain containing 1)
- Habp4 (hyaluronic acid binding protein 4)
- Ing5 (inhibitor of growth family, member 5)
- Kat6a (K(lysine) acetyltransferase 6A)
- Kat6b (K(lysine) acetyltransferase 6B)
- Meaf6 (MYST/Esa1-associated factor 6)
- Plek (pleckstrin)
- Sod1 (superoxide dismutase 1, soluble)
- Tln1 (talin 1)
- Vcl (vinculin)
- Wdr1 (WD repeat domain 1)

Regulator: Brpf3 (bromodomain and PHD finger containing, 3)
